Organism: Homo sapiens
Source: Rat Genome Database disease ontology annotations
Evidence codes: IAGP association of genotype and phenotype

Genes annotated directly (1):
- SNAPC4 (small nuclear RNA activating complex polypeptide 4): IAGP from ClinVar; IAGP from OMIM; IAGP from ClinVar PMID:25741868

Disease: NEURODEVELOPMENTAL DISORDER WITH MOTOR REGRESSION, PROGRESSIVE SPASTIC PARAPLEGIA, AND OROMOTOR DYSFUNCTION
This disease is an autosomal recessive disorder characterized by onset of progressive motor abnormalities in early childhood after normal early development. Affected individuals show regression of motor function with axial hypotonia, appendicular spasticity, and ataxic gait or loss of ambulation. Short stature and small head circumference or microcephaly are observed.
Identifier: DOID:9007986
Synonyms: NEDRSO
Parent terms: is a hereditary spastic paraplegia; is a Neurodevelopmental Disorders
